MP_DECREASED_NEURAL_CREST_CELL_NUMBER
Mus musculus, MSigDB 2026.2.Mm, Mammalian Phenotype Ontology

reduction in the number of ransient and migratory group of cells that emerge from the dorsal region of the neural tube and disperse to many peripheral locations to form various tissues of the adult

Exact source: MP:0009843

Members (13):
- Ret (ret proto-oncogene)
- Tcof1 (treacle ribosome biogenesis factor 1)
- Zic2 (zinc finger protein of the cerebellum 2)
- Ets1 (Ets proto-oncogene 1, transcription factor)
- Rps7 (ribosomal protein S7)
- Cited2 (Cbp/p300-interacting transactivator, with Glu/Asp-rich carboxy-terminal domain, 2)
- Pax9 (paired box 9)
- Nedd4 (neural precursor cell expressed, developmentally down-regulated 4)
- Efnb2 (ephrin B2)
- Zeb2 (zinc finger E-box binding homeobox 2)
- Gbx2 (gastrulation brain homeobox 2)
- Phox2b (paired-like homeobox 2b)
- Sox10 (SRY (sex determining region Y)-box 10)
